Disease: Leigh Syndrome, X-Linked
Species: Rattus norvegicus
Database: Rat Genome Database disease ontology annotations
Identifier: DOID:9005926
Parent terms: is a X-linked monogenic disease; is a Leigh disease
Evidence codes: ISO sequence orthology

Genes annotated directly (1):
- Pdha1 (pyruvate dehydrogenase E1 subunit alpha 1): ISO from ClinVar PMID:10679936
